Structure: antennal lobe glomerulus DP1l
Species: Drosophila melanogaster
Database: Alliance of Genome Resources curated wild-type expression
Description: DP1 glomerulus lateral to DP1m and dorsomedial to glomerulus DL2d. It is larger in females than males (Grabe et al, 2016).
Identifier: FBbt:00007098
Synonyms: antennal lobe glomerulus DP1 lateral compartment; DP1l
Parent terms: is a antennal lobe glomerulus DP1; is a adult olfactory antennal lobe glomerulus

Genes expressed here (1):
- Ir75a (Ionotropic receptor 75a): (adult stage, in situ reporter) PMID:21940430
